monosaccharide transmembrane transport
Candida albicans SC5314, Gene Ontology annotations

The process in which a monosaccharide is transported across a lipid bilayer, from one side of a membrane to the other. Monosaccharides are the simplest carbohydrates; they are polyhydric alcohols containing either an aldehyde or a keto group and between three to ten or more carbon atoms. They form the constitutional repeating units of oligo- and polysaccharides.

Identifier: GO:0015749
Parent terms: is a carbohydrate transmembrane transport
Child terms with annotated genes: hexose transmembrane transport (26)
Aspect: biological process
Evidence codes: IBA biological aspect of ancestor; ISS sequence or structural similarity

Genes annotated directly (4):
- HGT20 (Hgt20p): involved in, IBA
- HGT18 (Hgt18p): involved in, IBA
- NAG4 (Nag4p): acts upstream of or within, ISS PMID:12589826
- NAG3 (Nag3p): acts upstream of or within, ISS PMID:12589826

Further genes annotated to more specific terms (22):
- CAALFM_C112930CA (uncharacterized protein)
- CAALFM_C209280CA (uncharacterized protein)
- GAL1 (galactokinase)
- HGT1 (Hgt1p)
- HGT10 (glucose-inactivated glycerol proton symporter)
- HGT12 (Hgt12p)
- HGT13 (Hgt13p)
- HGT14 (Hgt14p)
- HGT16 (Hgt16p)
- HGT17 (Hgt17p)
- HGT19 (Hgt19p)
- HGT2 (Hgt2p)
- HGT3 (Hgt3p)
- HGT4 (glucose sensor)
- HGT5 (Hgt5p)
- HGT6 (hexose transporter)
- HGT7 (Hgt7p)
- HGT8 (Hgt8p)
- HGT9 (Hgt9p)
- HXT5 (Hxt5p)
- ITR1 (myo-inositol transporter)
- NAG6 (dynamin-like GTPase)
